Organism: Homo sapiens
Source: ChEA3 tissue library, ovary
Content: genes co-expressed with the factor in samples of this tissue

Co-expressed genes (300):
PCDHGB6, RP11-687F6.4, RP11-535M15.2, CPQ, NANOGP1, RP11-404P21.8, MTND1P29, PTMAP6, FAM90A22, RP11-457K10.2, RP3-437C15.1, SYT14P1, SDCBPP1, CTD-2593A12.4, KLHL38, RP11-795H16.2, RP11-420H19.2, OR5AP2, ST13P20, CTD-2012J19.1, RP11-351I21.7, MTND5P28, RPL22P11, HMGB3P27, TRBV5-2,
NMNAT1P5, FMO8P, RP11-266K4.1, HSPE1P10, CTD-2013N17.1, HSP90AB7P, RPL19P18, RP11-185N2.1, GOLGA2P3Y, SNX25P1, TRBVA, SMIM8, RDH8, LA16C-60G3.8, RPS6P2, ACMSD, AC006116.22, AMER3, RP11-271C24.3, RPL5P14, AC005822.1, RP11-668G10.2, DPPA2P4, FRG2C, ZRSR2P1,
AC006427.2, PRORY, HSPD1P9, FAM184A, CTAGE9, SETP9, RP11-334E6.2, PPP1R3C, AC005251.3, RP11-2H8.4, RP11-894J14.5, NPHP1, RNF5P1, SPMIP8, SLC24A2, RBM44, LEP, ARHGAP42P4, BANF2, GFAP, DNAJC17, NDUFB5P1, DRC3, AC073264.10, FAM86EP,
RP11-23J18.1, LTV1P1, RP11-357G3.2, ANGPTL1, PHKA1P1, NPM1P6, KLB, FRG2, SEPHS1P1, TEX55, RP11-196I18.3, STAG3L4, NAT8, CTA-313A17.3, ALG1L6P, P2RY8, CHRND, PAXIP1, CRMP1, OR2A2, TBC1D8, RP11-346M5.1, SLFN12L, RP11-507M3.1, MTX2,
NLRP8, STMN4, RP11-434D12.1, TPRXL, GPATCH2, RP11-291L19.1, RP5-1121H13.1, UGT2A1, AC004945.1, BRAFP1, PRELID2, PTPRZ1, NMD3P1, HLA-T, AC011290.5, NUP85, GOLPH3L, TMEM132D, UBE2Q2P10, AHI1, EDA, ANKRD36P1, TARS3, CCDC54, PSPC1P1,
SIN3A, ZRSR2, PABPC1P11, EVC2, DUSP11, IL12RB2, ARL5AP4, RP11-24M17.5, TUBBP9, CNGA2, ELOA3BP, CTC-320C6.1, FAM90A18, FAM90A19, ANKRD26P2, P2RX4, RP11-326L9.2, FRG2DP, FRG2MP, RP11-694O4.1, FAM90A8, RP4-566D2.1, FAM90A3, AC006499.1, PGAM1P13,
NRBF2P3, FAM90A14, AC004062.2, RPL32P34, UBL5P4, AKTIP, RP11-433C9.3, FUNDC2P4, RP11-69H7.4, DEFB132, FAM90A9, CTD-2535P7.1, LILRA5, GOLGA2P4, WASF1P1, CTD-2562G15.2, FAM90A5, POGLUT2P1, CYP4F30P, AC092570.3, AP000563.2, FAM90A16, SIRPAP1, ZNF611, HMGB3P9,
FAM90A4P, RP4-614C10.1, RPL32P9, YPEL5P1, RP11-46A10.6, AP004290.1, RPL23AP81, PRR19, RSPH1, VDAC1P3, MTCO1P22, ALG14, PDLIM1P4, RPL7P54, GLP1R, KCNIP2, IGHV3-60, PPP1R11P1, ACR, KNOP1P2, FGF10, RPL31P2, CCT4P2, SLITRK1, RP5-937E21.8,
TYRO3P, REDIC1, AC016691.2, GLULP6, RP11-365F18.3, ZNF480, LAMTOR3P2, SC22CB-1E7.1, RP11-543B16.2, LL22NC03-24A12.9, RP11-690C23.5, XX-FW81066F1.2, INMT-MINDY4, GAN, FAM47E, RPL23AP87, RP11-247I13.3, BCLAF3, RP11-460B17.1, CCDC160, NMD3P2, GOLGA2P9, SPATA6L, TRIOBP, TUBA3C,
RP11-692M12.5, FAM90A13, GGTLC3, USP17L14P, HNRNPA1P29, SMPD4P1, HIF3A, RP11-15E1.4, RP11-1H8.4, NKAP, BTBD6P1, BCAP31P1, IGHV3OR16-10, RSPO1, RP11-211A18.2, RP11-65J3.6, WI2-89927D4.1, AC006014.7, FOXP3, RP3-525L6.2, CASR, TPH2, FGD3, RP11-829H16.2, IFT56,
ACTL7B, RP11-154D3.1, DNM1P51, BTLA, GS1-124K5.2, RP11-567M21.3, PPP1R2C, RP5-1198O20.5, VWA5B1, CBLB, KCNV1, FAUP1, FAM124B, MTND5P32, GUSBP5, OGG1, ENPP7P10, ZNF559-ZNF177, LRRC19, UBE2Q2P16, ZNF736, CCNB2P1, RPSAP36, TSGA10, RAP2C,
CTB-134H23.3, SLC4A1APP1, CD86, SP1, CD300LB, PHF5AP1, KIAA1755, PPBP, RP4-675G8.3, LARP7, RP11-121C6.4, AL513122.1, FAM53A, VSIG8, RPF1, RPL21P1, IGLV1-36, NUTM2B, HTRA4, USP17L16P, RP11-447L10.1, QRICH2, PTGDR2, USP17L21, TMEM170A

Transcription factor: ZNF630 (zinc finger protein 630)
